Chiroderma salvini: curated Gene Ontology annotations
Source: UniProt-GOA
Evidence codes: ISS sequence or structural similarity

mitochondrial inner membrane (cellular component, GO:0005743)
- MT-CYB (Cytochrome b): located in, ISS
